Organism: Danio rerio
Source: Alliance of Genome Resources disease annotations
Evidence codes: IEA electronic annotation

Associated genes (1):
- dnmt1 (DNA methyltransferase 1): implicated via orthology, IEA based on DNMT1 (Hsa)

Disease: autosomal dominant cerebellar ataxia, deafness and narcolepsy
An autosomal dominant cerebellar ataxia that is characterized by ataxia, sensorineal deafness, narcolepsy with cataplexy, and dementia, has material basis in mutation in the DNMT1 gene.
Identifier: DOID:0050968
Synonyms: ADCADN; cerebellar ataxia, deafness, and narcolepsy
Parent terms: is a sensorineural hearing loss; is a autosomal dominant cerebellar ataxia; is a narcolepsy
